# hepatopulmonary syndrome

Organism: Xenopus tropicalis
Source: Alliance of Genome Resources disease annotations
Evidence codes: IEA electronic annotation

A syndrome characterized by the clinical triad of advanced chronic liver disease, pulmonary vascular dilatations, and reduced arterial oxygenation (HYPOXEMIA) in the absence of intrinsic cardiopulmonary disease. This syndrome is common in the patients with LIVER CIRRHOSIS or portal hypertension (HYPERTENSION, PORTAL).

Associated genes (8):
- nos3 (nitric oxide synthase 3): marker via orthology, IEA based on Nos3 (Rno)
- vegfa (vascular endothelial growth factor A): marker via orthology, IEA based on Vegfa (Rno)
- edn1 (endothelin 1): marker via orthology, IEA based on Edn1 (Rno)
- vegfb (vascular endothelial growth factor B): marker via orthology, IEA based on Vegfa (Rno)
- ednrb (endothelin receptor type B): marker via orthology, IEA based on Ednrb (Rno)
- cxcr2 (C-X-C motif chemokine receptor 2): marker via orthology, IEA based on Cxcr2 (Rno)
- hmox1 (heme oxygenase 1): marker via orthology, IEA based on Hmox1 (Rno)
- tnf (tumor necrosis factor): implicated via orthology, IEA based on Tnf (Rno)

Identifier: DOID:900
Synonyms: hepato pulmonary syndrome; hepato-pulmonary syndromes; hepatopulmonary syndromes
Parent terms: is a syndrome; is a liver disease; is a lung disease
